# cellular response to molecule of fungal origin (GO:0071226)

Organism: Mus musculus
Source: miEAA, GO Annotations indirect mature

microRNAs (16):
mmu-miR-1188-5p, mmu-miR-323-5p, mmu-miR-329-3p, mmu-miR-342-3p, mmu-miR-362-3p, mmu-miR-466d-5p, mmu-miR-466h-5p, mmu-miR-466i-3p, mmu-miR-466i-5p, mmu-miR-466j, mmu-miR-466k, mmu-miR-466l-5p, mmu-miR-466m-5p, mmu-miR-466n-5p, mmu-miR-669m-5p, mmu-miR-698-3p
